Organism: Rattus norvegicus
Source: Gene Ontology annotations
Aspect: biological process
Evidence codes: ISO sequence orthology; ISS sequence or structural similarity

Genes annotated directly (1):
- Ptpn2 (protein tyrosine phosphatase, non-receptor type 2): involved in, ISS; ISO

GO term: negative regulation of interleukin-2-mediated signaling pathway
Any process that stops, prevents or reduces the frequency, rate or extent of interleukin-2-mediated signaling pathway.
Identifier: GO:1902206
Synonyms: down regulation of IL-2-mediated signaling pathway; down regulation of interleukin-2-mediated signaling pathway; down regulation of interleukin-2-mediated signalling pathway; down-regulation of IL-2-mediated signaling pathway; down-regulation of interleukin-2-mediated signaling pathway; down-regulation of interleukin-2-mediated signalling pathway
Parent terms: is a negative regulation of cytokine-mediated signaling pathway; is a regulation of interleukin-2-mediated signaling pathway
Regulates: negatively regulates interleukin-2-mediated signaling pathway
